# DMRTA1 (DMRT like family A1)

Organism: Homo sapiens
Source: ChEA3 tissue library, innate immunity
Content: genes co-expressed with the factor in samples of this tissue

Co-expressed genes (300):
SIGLEC29P, IMMTP1, SIGLEC28P, ONECUT2, SF3B3, TRDJ3, PRAC2, CCDC68, PBK, BRI3BP, IFITM5, ATAD2, AC005682.6, GINS1, ERLEC1P1, RP11-325P15.1, CYB5B, RFWD3, CENPA, PPP1R27, UBE2Q2P16, GAS2, AC087499.7, SHCBP1, NPM1P32,
TRDC, MNX1, CTC-340A15.1, RP11-551L14.8, NUP155, GLT1D1, TCL1B, FAM86FP, NKD2, RPL12P10, SLFN13, TOP2A, KIF2C, NRTN, ASPM, CSE1L, TIMELESS, NUF2, NCAPG2, LCT, NUP205, CDC25A, SNX18P7, ANKDD1B, AURKA,
AC006538.4, CDCA2, PKMP5, KPNA2, DDX18P5, TCL1A, DUSP5P1, KIF14, RP11-599J14.2, FAM111B, NLRP6, KIF11, DTL, STIL, CEP55, ADAMTS18, HOXB4, MCM4, CICP24, TICRR, WNT10B, RP11-520B13.8, CIP2A, STK33P1, BRCA1,
SPATA16, PARPBP, PDLIM1, TMPO, PRR11, C12orf75, TAAR3P, KB-1247B1.1, RP11-415I12.2, RP11-259G18.1, TMEM221, SNX18P2, RUMY3, RP11-22N12.2, TTK, THAP12P8, TRDJ2, HRC, BAIAP2L1, RP11-326C3.4, SGO2, CENPF, KNL1, CDC27, POLQ,
TUBA8, NUP160, RAD54L, CENPN, NCAPG, UTP20, TRIM26BP, DLX1, DLGAP5, DSCC1, GMNN, RP11-22B23.2, GTSF1, ZNF705EP, TUBB8P2, BUB1, ORC1, KNTC1, HMMR, MCM8, NEK2, HSP90AB1, TBX20, DNAJC12, NOL11,
ZBED1P1, NCAPD2, NUP153, HEATR1, AC090283.3, SRPK1, ZDHHC11, CDC6, RP11-1281K21.3, FMO11P, AC005351.1, KARS1, HMGB3P12, SKA3, BAZ1B, CDY15P, RP11-710N8.3, TSPY23P, CTD-2537L20.1, MTND4P28, RPL32P14, IGHV3-37, RP11-453N3.1, RP11-435I3.1, RP11-515C16.7,
RP11-736G13.2, OR5D18, SERBP1P4, RP4-608O15.4, RP11-326A19.2, RP11-814M22.2, RP11-550A9.1, MTA2, RP5-1059H15.1, SMCO4P1, RP11-728L1.1, RBMY2GP, RP11-758I14.2, RUMY4, SPATA19, RP11-627K11.5, FRG2GP, RP11-81B23.1, RP11-693I21.1, OR5F1, PRELID3BP7, RP11-278L15.3, VN1R48P, OR11I1P, OR6M3P,
RP4-639J15.2, RP11-450H5.4, PPP1R26P5, DEFB113, OR10H5, CALML5, SPATA31A5, OR5BN2P, OR5B17, CLUHP5, OR4F4, CDY20P, KRT18P36, PROS2P, MYBPC2, ATP4A, OR4G3P, OR5T3, RP11-273P3.1, TRGV11, CU104787.1, RP11-485B17.10, RP11-1113C11.2, NEBL, EXOGP1,
MTCYBP20, RP11-373N24.2, NEK4P3, REXO1L8P, FAM47B, MBTPS1, TUBBP11, SGO1P2, OR51D1, AC004004.2, SPINT4, OR6C70, RP11-109F19.1, TRAPPC2P4, DEFB134, CETN1, CCDC34P1, OBP2B, RP11-281B1.2, CFHR4, SIX1, ACTL9, CUL4AP1, RP11-551L14.7, OR2AI1P,
SERPINA15P, MTND6P24, PDCL3P1, GFRA4, RP11-684B20.1, AMBN, RP11-321E2.8, SNRPGP17, ECM1P1, CTD-2022H16.1, MELK, OR55B1P, TRIM53CP, KRTAP13-2, RP11-75A9.1, OR5P4P, RPS3AP17, RP11-160C18.5, MTND5P33, OR7E91P, CCNL2P1, TUBA1B, OR6M2P, PPP6R2P1, RP11-702C7.1,
RPS29P2, SCGB2A2, SIX4, RP5-1014O16.1, SPANXN1, OR5BE1P, USP17L1, RP11-78E6.1, AC108463.2, CYP46A4P, DEFB118, OR10G8, RAB9AP2, TSEN2P1, RP11-681L4.2, TRDJ4, OR5T2, RP11-572H4.1, RP3-450M14.1, DRD3, RP11-562I5.2, AC009238.8, AC087762.1, RPSAP2, RARRES2P9,
TIGD4, RP11-60C6.6, ZNRF2P2, RP11-138A23.1, UBE2T, CTD-2008P7.5, CCT2, AC006548.26, RPL23AP22, OR2AJ1, OR2J3, DUX4L28, MUC22, DDN, RP11-597K23.1, OR5D2P, MYBPH, CH17-60O17.6, CTD-3051L14.13, AC010468.3, UGT2A2, PANX3, RP11-500G9.1, TPX2, TAB3P1
